# metanephros (part 1 of 13)

Organism: Mus musculus
Source: Alliance of Genome Resources curated wild-type expression
Aspect: anatomical structure
Further genes annotated only to more specific terms: 915

Genes expressed here (6673):
- 0610005C13Rik: (TS27, RT-PCR) PMID:29716997; (TS28, RT-PCR) PMID:29716997; 4 more
- 1110006E14Rik: (TS23, RT-PCR) PMID:23832304; (TS27, RT-PCR) PMID:23832304
- 1500026H17Rik: (TS27, RT-PCR) PMID:29716997; (TS24, RT-PCR) PMID:29716997; 1 more
- 1700012B09Rik: (TS28, RT-PCR) PMID:28666954; (TS26, RT-PCR) PMID:28666954
- 1700021F13Rik: (TS25, RT-PCR) PMID:36318802
- 1700025G04Rik: (TS23, RNA in situ) PMID:21267068
- 1700088E04Rik: (TS28, knock-in reporter) PMID:24194600
- 1810034E14Rik: (TS27, RT-PCR) PMID:29716997; (TS28, RT-PCR) PMID:29716997; 1 more
- 1810041H14Rik (RIKEN cDNA 1810041H14 gene): (TS28, RT-PCR) PMID:29716997; (TS24, RT-PCR) PMID:29716997; 1 more
- 2010001A14Rik: (TS28, RT-PCR) PMID:29716997; (TS27, RT-PCR) PMID:29716997; 1 more
- 2010110K18Rik: (TS28, RT-PCR) PMID:34861058
- 2210408I21Rik: (TS28, knock-in reporter) PMID:24194600
- 2310043M15Rik: (TS24, RT-PCR) PMID:29716997; (TS27, RT-PCR) PMID:29716997; 1 more
- 2310061I04Rik: (TS28, RT-PCR) PMID:17431699; (TS21, RT-PCR) PMID:17431699
- 2510002D24Rik: (TS28, knock-in reporter) PMID:24194600
- 2610028H24Rik: (TS28, RT-PCR) PMID:12466854
- 2810030D12Rik: (TS24, RT-PCR) PMID:29716997; (TS28, RT-PCR) PMID:29716997; 1 more
- 2810429I04Rik: (TS27, RT-PCR) PMID:30553885
- 3425401B19Rik: (TS28, RT-PCR) PMID:38950288
- 4732463B04Rik (RIKEN cDNA 4732463B04 gene): (TS24, RT-PCR) PMID:29716997; (TS28, RT-PCR) PMID:29716997; 1 more
- 4732465J04Rik: (TS27, RT-PCR) PMID:29716997; (TS28, RT-PCR) PMID:29716997; 1 more
- 4833412E19Rik: (TS23, RNA in situ) PMID:21386911; (TS23, RNA in situ)
- 4930447C04Rik: (TS28, RT-PCR) PMID:15703187
- 4930481A15Rik: (TS27, RT-PCR) PMID:29716997; (TS28, RT-PCR) PMID:29716997; 1 more
- 4930503L19Rik: (TS28, RT-PCR) PMID:19622765
- 4930563E22Rik: (TS28, knock-in reporter) PMID:24194600
- 4933409K07Rik: (TS21, RNA in situ); (TS28, RT-PCR) PMID:16901643
- 4933427D14Rik: (TS28, knock-in reporter) PMID:24194600
- 5730407O05Rik: (TS23, RNA in situ); (TS23, RNA in situ) PMID:21386911
- 5830407P18Rik (RIKEN cDNA 5830407P18 gene): (TS23, RNA in situ)
- 6720477C19Rik: (TS21, RNA in situ)
- 8030497I03Rik: (TS23, RNA in situ); (TS20, RNA in situ)
- 9230104K21Rik: (TS23, RNA in situ)
- 9230110F11Rik: (TS23, RNA in situ)
- 9930012K11Rik: (TS28, knock-in reporter) PMID:24194600
- A1cf (APOBEC1 complementation factor): (TS28, knock-in reporter) PMID:24194600
- A330033J07Rik: (TS27, RT-PCR) PMID:29716997; (TS24, RT-PCR) PMID:29716997; 1 more
- A4galt: (TS28, knock-in reporter) PMID:24194600
- A630012P03Rik: (TS23, RNA in situ) PMID:21267068
- AA465934: (TS28, RT-PCR) PMID:12383505
- AA986860 (expressed sequence AA986860): (TS26, RNA in situ)
- Aadac: (TS26, RNA in situ); (TS28, RNA in situ); 2 more
- Aadat: (TS28, RNA in situ); (TS28, western) PMID:10441733; 3 more
- Aard: (TS28, RNA in situ); (TS21, RT-PCR) PMID:17486547; 5 more
- Aars1: (TS22, RNA in situ) PMID:14681479
- Aars2: (TS28, RT-PCR) PMID:29228266
- Aatf: (TS22, RNA in situ) PMID:14681479
- Abat: (TS22, RNA in situ) PMID:14681479
- Abca1: (TS28, knock-in reporter) PMID:24194600; (TS28, northern) PMID:15319426; 1 more
- Abca12: (TS28, RT-PCR) PMID:24293640
- Abca13: (TS28, northern) PMID:12706902; (TS28, RT-PCR) PMID:12706902; 1 more
- Abca3: (TS28, western) PMID:16982851; (TS28, western) PMID:17142808; 2 more
- Abca7: (TS28, knock-in reporter) PMID:24194600; (TS28, northern) PMID:11435699
- Abcb10: (TS28, northern) PMID:10835348
- Abcb1a: (TS28, RT-PCR)
- Abcb6: (TS28, northern) PMID:16467350
- Abcb7: (TS28, northern) PMID:9143506; (TS28, northern) PMID:16467350
- Abcb8: (TS22, RNA in situ) PMID:14681479
- Abcc12: (TS28, RT-PCR) PMID:12801629
- Abcc2: (TS28, knock-in reporter) PMID:24194600
- Abcc4: (TS23, RNA in situ) PMID:28705898; (TS22, RNA in situ) PMID:14681479
- Abcc5: (TS22, RNA in situ) PMID:14681479
- Abcc9: (TS22, RNA in situ) PMID:14681479; (TS26, RNA in situ) PMID:41293966
- Abcd1: (TS28, northern) PMID:10504404
- Abcd2 (ATP-binding cassette, sub-family D member 2): (TS28, RT-PCR) PMID:10504404
- Abcd3: (TS22, RNA in situ) PMID:14681479; (TS28, northern) PMID:10504404
- Abcd4: (TS28, northern) PMID:9738957; (TS28, northern) PMID:10504404
- Abcf1: (TS28, knock-in reporter) PMID:28542262
- Abcf2 (ATP-binding cassette, sub-family F member 2): (TS22, RNA in situ) PMID:14681479
- Abcg1: (TS28, RT-PCR); (TS28, RT-PCR) PMID:12466854; 2 more
- Abcg2: (TS28, knock-in reporter) PMID:24194600
- Abcg4: (TS28, RT-PCR) PMID:12137944
- Abhd1: (TS28, RT-PCR) PMID:11922611
- Abhd13: (TS26, RT-PCR) PMID:16565260; (TS27, RT-PCR) PMID:16565260
- Abhd14a: (TS28, RT-PCR) PMID:14667578
- Abhd2: (TS28, northern) PMID:15721306; (TS28, RT-PCR) PMID:11922611
- Abhd3: (TS28, RT-PCR) PMID:11922611
- Abhd8: (TS28, knock-in reporter) PMID:24194600
- Abi1: (TS28, RT-PCR)
- Abi3: (TS28, knock-in reporter) PMID:24194600
- Abitram: (TS28, knock-in reporter) PMID:24194600
- Abl1: (TS22, RNA in situ) PMID:14681479
- Ablim3: (TS28, northern) PMID:17194709
- Abr: (TS26, RNA in situ); (TS28, RNA in situ)
- Abracl: (TS22, RNA in situ) PMID:14681479
- Abt1: (TS28, northern) PMID:10648625
- Acaa1a: (TS22, RNA in situ) PMID:14681479
- Acaa1b: (TS23, RNA in situ); (TS21, RNA in situ); 1 more
- Acaa2: (TS26, RNA in situ); (TS28, RNA in situ); 1 more
- Acaca: (TS22, RNA in situ) PMID:14681479
- Acad8: (TS22, RNA in situ) PMID:14681479
- Acad9: (TS22, RNA in situ) PMID:14681479
- Acadl: (TS22, RNA in situ) PMID:14681479
- Acadm (acyl-Coenzyme A dehydrogenase, medium chain): (TS26, RNA in situ); (TS28, RNA in situ); 4 more
- Acads: (TS28, northern) PMID:10754102
- Acadsb: (TS22, RNA in situ) PMID:14681479; (TS28, RT-PCR) PMID:15939374
- Acadvl: (TS22, RNA in situ) PMID:14681479; (TS28, northern) PMID:10754102
- Acan: (TS27, RT-PCR) PMID:21584905; (TS27, western) PMID:21584905
- Acap1: (TS28, knock-in reporter) PMID:24194600; (TS28, RT-PCR) PMID:27330119
- Acap2: (TS28, RT-PCR) PMID:27330119
- Acap3: (TS28, western) PMID:27330119; (TS28, RT-PCR) PMID:27330119
- Acat1: (TS28, RT-PCR) PMID:7510589
- Acat2: (TS26, RNA in situ); (TS28, knock-in reporter) PMID:24194600; 1 more
- Acat3: (TS23, RNA in situ) PMID:21267068
- Acbd3: (TS28, knock-in reporter) PMID:24194600
- Acd: (TS28, RT-PCR) PMID:15537664; (TS28, RT-PCR) PMID:28437249; 6 more
- Ace: (TS28, RNA in situ); (TS28, RT-PCR); 5 more
- Ace2: (TS26, western) PMID:22289845; (TS22, western) PMID:22289845; 17 more
- Acer2: (TS28, RT-PCR) PMID:29401619
- Ache: (TS28, RT-PCR)
- Ackr1: (TS28, northern) PMID:10520743
- Ackr3: (TS28, northern) PMID:16940167; (TS21, RNA in situ)
- Ackr4: (TS28, RT-PCR)
- Ackr5: (TS28, knock-in reporter) PMID:24194600; (TS28, northern) PMID:9808778
- Acly: (TS28, western) PMID:14662765; (TS28, northern) PMID:14662765; 1 more
- Aco1: (TS28, RT-PCR) PMID:23135277; (TS22, RNA in situ) PMID:17626619; 1 more
- Aco2: (TS22, RNA in situ) PMID:17626619; (TS22, RNA in situ) PMID:14681479; 1 more
- Acot1: (TS22, RNA in situ) PMID:14681479
- Acot2 (acyl-CoA thioesterase 2): (TS22, RNA in situ) PMID:14681479
- Acot3: (TS22, RNA in situ) PMID:14681479
- Acot4: (TS22, RNA in situ) PMID:14681479
- Acot7 (acyl-CoA thioesterase 7): (TS23, RNA in situ) PMID:28705898; (TS22, RNA in situ) PMID:14681479
- Acox1: (TS25, RT-PCR) PMID:22154759; (TS28, RT-PCR) PMID:10672038; 9 more
- Acox2: (TS28, RNA in situ)
- Acox3: (TS20, RNA in situ); (TS28, northern) PMID:12051830
- Acp1: (TS22, RNA in situ) PMID:14681479
- Acp2: (TS28, RNA in situ) PMID:1506664; (TS28, northern) PMID:1506664
- Acsbg1: (TS28, RT-PCR) PMID:14516277
- Acsf2: (TS28, knock-in reporter) PMID:24194600
- Acsl1 (acyl-CoA synthetase long-chain family member 1): (TS22, RNA in situ) PMID:14681479; (TS28, RNA in situ)
- Acsl3: (TS22, RNA in situ) PMID:14681479
- Acsl4 (acyl-CoA synthetase long-chain family member 4): (TS22, RNA in situ) PMID:14681479; (TS23, RNA in situ) PMID:21267068; 1 more
- Acsl5: (TS23, RNA in situ) PMID:21267068; (TS28, knock-in reporter) PMID:24194600; 1 more
- Acsm1: (TS23, RNA in situ); (TS28, RNA in situ)
- Acsm2: (TS28, knock-in reporter) PMID:24194600
- Acss1: (TS20, RNA in situ); (TS22, RNA in situ) PMID:14681479
- Acss2 (acyl-CoA synthetase short-chain family member 2): (TS28, northern) PMID:12049778
- Acta1: (TS28, RT-PCR)
- Acta2: (TS28, immunohistochemistry) PMID:21389089; (TS26, RT-PCR) PMID:20843830; 4 more
- Actb: (TS28, northern) PMID:11318609; (TS28, northern) PMID:12191433
- Actc1: (TS21, RNA in situ); (TS22, RNA in situ) PMID:14681479; 2 more
- Actg1: (TS28, knock-in reporter) PMID:24194600
- Actl6a: (TS25, RT-PCR) PMID:32504627; (TS28, RT-PCR) PMID:32504627; 6 more
- Actr10: (TS22, RNA in situ) PMID:14681479
- Actr2: (TS28, immunohistochemistry) PMID:21406566
- Actr3: (TS28, northern) PMID:18035060; (TS28, immunohistochemistry) PMID:21406566
- Actr5: (TS28, knock-in reporter) PMID:24194600
- Actr8: (TS28, knock-in reporter) PMID:24194600
- Actrt3: (TS28, knock-in reporter) PMID:24194600
- Acvr1: (TS19, RT-PCR) PMID:15342483; (TS28, northern) PMID:7577669; 1 more
- Acvr1b: (TS19, RT-PCR) PMID:15342483; (TS28, northern) PMID:7577669
- Acvr1c: (TS19, RT-PCR) PMID:15342483; (TS28, knock-in reporter) PMID:24194600
- Acvr2a: (TS19, RT-PCR) PMID:15342483
- Acvr2b: (TS20, RNA in situ) PMID:7821227; (TS25, northern) PMID:7619733; 5 more
- Acvrl1: (TS28, knock-in reporter); (TS28, RT-PCR); 1 more
- Acy3: (TS22, RNA in situ) PMID:14681479; (TS23, RNA in situ) PMID:21267068
- Ada: (TS28, RT-PCR)
- Adam10: (TS24, western) PMID:19213735; (TS28, western) PMID:19213735
- Adam11: (TS20, RNA in situ) PMID:12088751; (TS28, RNA in situ) PMID:12088751
- Adam12: (TS23, RNA in situ) PMID:21267068
- Adam19: (TS21, RNA in situ); (TS20, RNA in situ)
- Adam2: (TS28, RT-PCR)
- Adam21: (TS28, RT-PCR)
- Adam22: (TS22, RT-PCR) PMID:21518438
- Adam23: (TS27, RT-PCR) PMID:24589776; (TS28, RT-PCR) PMID:24589776
- Adam24: (TS20, RNA in situ)
- Adam33: (TS28, northern) PMID:11897009; (TS28, RT-PCR) PMID:11897009
- Adam8: (TS28, knock-in reporter) PMID:15580619
- Adamts1: (TS27, RNase protection) PMID:12049787; (TS23, RT-PCR) PMID:21584905; 13 more
- Adamts10: (TS28, RT-PCR) PMID:15112104; (TS28, northern) PMID:15355968
- Adamts15: (TS28, knock-in reporter) PMID:24194600
- Adamts16: (TS26, RNA in situ); (TS20, RT-PCR) PMID:31242448; 2 more
- Adamts18: (TS20, RT-PCR) PMID:31242448; (TS23, RNA in situ) PMID:31734175; 1 more
- Adamts19: (TS28, RT-PCR) PMID:12617826
- Adamts4: (TS23, RT-PCR) PMID:21584905; (TS25, RT-PCR) PMID:21584905; 4 more
- Adamts5: (TS28, RT-PCR) PMID:12466854; (TS28, RT-PCR); 3 more
- Adamts9: (TS28, knock-in reporter) PMID:24194600; (TS22, RNA in situ) PMID:15939373; 2 more
- Adamtsl5 (ADAMTS-like 5): (TS28, western) PMID:23010571; (TS28, RT-PCR) PMID:23010571
- Adar (adenosine deaminase, RNA-specific): (TS22, RNA in situ) PMID:14681479; (TS28, knock-in reporter) PMID:24194600
- Adarb1: (TS28, RT-PCR) PMID:12466854
- Adat1: (TS22, RNA in situ) PMID:14681479
- Adck2 (aarF domain containing kinase 2): (TS28, knock-in reporter) PMID:24194600
- Adck5: (TS28, knock-in reporter) PMID:24194600
- Adcy1: (TS22, RNA in situ) PMID:14681479; (TS26, RNA in situ); 1 more
- Adcy2: (TS22, RNA in situ) PMID:14681479
- Adcy3: (TS28, knock-in reporter); (TS28, RT-PCR); 1 more
- Adcy4: (TS28, RT-PCR); (TS22, RNA in situ) PMID:14681479
- Adcy5: (TS22, RNA in situ) PMID:14681479
- Adcy6: (TS27, western) PMID:22641646; (TS28, RT-PCR) PMID:22641646; 4 more
- Adcy7: (TS28, knock-in reporter); (TS28, RT-PCR)
- Adcy8: (TS23, RNA in situ)
- Adcyap1r1: (TS28, knock-in reporter) PMID:24194600
- Add1: (TS28, western) PMID:18723693
- Adgra1: (TS28, knock-in reporter) PMID:24194600
- Adgra3: (TS26, RNA in situ)
- Adgrb2: (TS28, knock-in reporter)
- Adgrd1: (TS28, RT-PCR) PMID:31202927
- Adgre1: (TS28, RT-PCR) PMID:23762286
- Adgre4: (TS28, knock-in reporter) PMID:24194600
- Adgre5 (adhesion G protein-coupled receptor E5): (TS28, knock-in reporter); (TS28, RT-PCR)
- Adgrf1 (adhesion G protein-coupled receptor F1): (TS28, RT-PCR) PMID:22837050
- Adgrf2: (TS28, RT-PCR) PMID:22837050
- Adgrf4: (TS28, RT-PCR) PMID:22837050
- Adgrf5: (TS28, RT-PCR) PMID:28806758; (TS28, RT-PCR) PMID:22837050; 1 more
- Adgrg1 (adhesion G protein-coupled receptor G1): (TS28, RNA in situ); (TS28, western) PMID:18378689; 1 more
- Adgrg6: (TS28, RT-PCR) PMID:15189448; (TS28, RT-PCR) PMID:21124978; 3 more
- Adgrl4: (TS28, RT-PCR) PMID:28806758
- Adh1: (TS28, RNA in situ); (TS24, RNA in situ) PMID:8892527; 1 more
- Adh5 (alcohol dehydrogenase 5 (class III), chi polypeptide): (TS28, knock-in reporter) PMID:24194600; (TS22, RNA in situ) PMID:14681479
- Adh7: (TS28, RNA in situ) PMID:8892527
- Adhfe1: (TS22, RNA in situ) PMID:14681479
- Adi1: (TS22, RNA in situ) PMID:14681479
- Adipor1: (TS23, RNA in situ) PMID:15939384; (TS28, RT-PCR); 3 more
- Adipor2: (TS28, RT-PCR); (TS23, RNA in situ) PMID:15939384; 3 more
- Adissp: (TS28, knock-in reporter) PMID:24194600
- Adk: (TS22, RNA in situ) PMID:14681479; (TS28, RT-PCR); 1 more
- Adm: (TS23, immunohistochemistry) PMID:9724050; (TS28, RT-PCR) PMID:24123312; 5 more
- Adnp2: (TS28, RT-PCR) PMID:18179478
- Adora1: (TS28, RT-PCR); (TS28, knock-in reporter) PMID:24194600
- Adora2a: (TS28, RT-PCR)
- Adora2b: (TS28, RT-PCR); (TS28, knock-in reporter) PMID:24194600
- Adra2a: (TS28, knock-in reporter) PMID:24194600
- Adrb1: (TS28, RT-PCR)
- Adsl: (TS22, RNA in situ) PMID:14681479
- Adss2: (TS22, RNA in situ) PMID:14681479; (TS28, knock-in reporter) PMID:24194600
- Aebp1: (TS22, RNA in situ) PMID:14681479
- Afap1l2: (TS28, knock-in reporter) PMID:24194600
- Aff1: (TS28, northern) PMID:9365243; (TS28, northern) PMID:9880680; 2 more
- Aff3 (AF4/FMR2 family, member 3): (TS22, RNA in situ) PMID:14681479; (TS23, RNA in situ); 1 more
- Aff4 (AF4/FMR2 family, member 4): (TS22, RNA in situ) PMID:14681479; (TS28, northern) PMID:16024815
- Afg1l: (TS28, RT-PCR) PMID:12079282
- Afg2a: (TS28, knock-in reporter) PMID:24194600
- Afm: (TS28, RNA in situ); (TS26, RNA in situ)
- Afmid: (TS28, knock-in reporter) PMID:24194600
- Afp: (TS26, RNA in situ)
- Agbl1: (TS27, RT-PCR) PMID:16952463; (TS28, RT-PCR) PMID:16952463
- Agbl2: (TS27, RT-PCR) PMID:16952463; (TS28, RT-PCR) PMID:16952463
- Agbl3: (TS28, RT-PCR) PMID:16952463; (TS27, RT-PCR) PMID:16952463
- Ager: (TS28, RT-PCR)
- Agk: (TS22, RNA in situ) PMID:14681479
- Agl: (TS28, knock-in reporter) PMID:24194600
- Agpat1 (1-acylglycerol-3-phosphate O-acyltransferase 1): (TS28, knock-in reporter) PMID:24194600
- Agpat2: (TS22, RNA in situ) PMID:14681479
- Agpat3: (TS28, RT-PCR) PMID:12466854; (TS22, RNA in situ) PMID:14681479
- Agpat5: (TS23, RNA in situ) PMID:21267068; (TS22, RNA in situ) PMID:14681479
- Agps: (TS22, RNA in situ) PMID:14681479
- Agrn: (TS28, western) PMID:17586728; (TS28, northern) PMID:11018052
- Agrp: (TS28, RT-PCR) PMID:15537664
- Agtpbp1: (TS28, RT-PCR) PMID:16952463; (TS27, RT-PCR) PMID:16952463
- Agtr1a: (TS28, western) PMID:12657564; (TS28, RT-PCR) PMID:12657564; 7 more
- Agtr1b: (TS28, RT-PCR) PMID:12657564; (TS28, RT-PCR) PMID:8074205; 3 more
- Agtr2: (TS28, RT-PCR) PMID:7728985; (TS22, RT-PCR) PMID:24288149; 5 more
- Agtrap: (TS28, RT-PCR) PMID:27914912
- Ahctf1: (TS28, RNA in situ) PMID:11952839; (TS28, northern) PMID:11952839
- Ahcy: (TS22, RNA in situ) PMID:14681479
- Ahcyl1: (TS22, RNA in situ) PMID:14681479
- Ahcyl2: (TS22, RNA in situ) PMID:14681479
- Ahi1 (Abelson helper integration site 1): (TS28, western) PMID:18785627
- Ahnak: (TS28, knock-in reporter) PMID:24194600
- Ahr: (TS21, RNA in situ) PMID:8589437; (TS21, RNA in situ) PMID:9545558
- Ahrr: (TS28, knock-in reporter) PMID:24194600
- Ahsg: (TS27, western) PMID:25888842; (TS28, knock-in reporter) PMID:24194600; 2 more
- AI837181: (TS28, knock-in reporter) PMID:24194600
- Aif1l: (TS28, knock-in reporter) PMID:24194600
- Aimp1: (TS22, RNA in situ) PMID:10878614; (TS25, western) PMID:10878614; 6 more
- Aire: (TS28, RT-PCR) PMID:12466854; (TS22, RNA in situ) PMID:12466854
- Airn: (TS28, RT-PCR) PMID:25918552
- Ajap1: (TS28, knock-in reporter) PMID:24194600
- Ak1: (TS23, RNA in situ) PMID:28705898
- Ak2: (TS28, western) PMID:24587121; (TS28, RT-PCR); 2 more
- Ak3: (TS22, RNA in situ) PMID:14681479
- Ak4: (TS22, RNA in situ) PMID:14681479; (TS26, RNA in situ); 1 more
- Akap1: (TS28, northern) PMID:9065479
- Akap10: (TS28, northern) PMID:9326583
- Akap11: (TS28, knock-in reporter) PMID:24194600
- Akap17b: (TS28, RT-PCR) PMID:17302988
- Akap7 (A kinase anchor protein 7): (TS28, knock-in reporter) PMID:24194600
- Akap8: (TS22, RNA in situ) PMID:14681479
- Akap9: (TS28, RT-PCR) PMID:36627242
- Akip1: (TS28, knock-in reporter) PMID:24194600
- Akr1a1: (TS28, northern) PMID:10842086; (TS22, RNA in situ) PMID:14681479
- Akr1b1: (TS28, northern) PMID:7851421; (TS22, RNA in situ) PMID:14681479; 1 more
- Akr1b7 (aldo-keto reductase family 1, member B7): (TS23, RNA in situ) PMID:21267068; (TS22, RNA in situ) PMID:14681479; 1 more
- Akr1b8: (TS22, RNA in situ) PMID:14681479; (TS28, knock-in reporter) PMID:24194600
- Akr1c14: (TS28, knock-in reporter) PMID:24194600
- Akr1c6 (aldo-keto reductase family 1, member C6): (TS23, RNA in situ) PMID:21267068; (TS28, RNA in situ); 1 more
- Akr1d1: (TS28, knock-in reporter) PMID:24194600; (TS22, RNA in situ) PMID:14681479
- Akt1: (TS28, western) PMID:16135819; (TS28, western) PMID:12783884; 4 more
- Akt2: (TS27, western) PMID:16287854; (TS28, RT-PCR) PMID:12783884
- Akt3 (Akt serine/threonine kinase 3): (TS27, western) PMID:16287854; (TS28, RT-PCR) PMID:12783884
- Aktip: (TS26, RNA in situ); (TS28, northern) PMID:9383278
- Alad: (TS28, RNase protection) PMID:8692689
- Alas2: (TS28, RT-PCR)
- Alb: (TS20, RNA in situ) PMID:15998744
- Albfm1: (TS28, RT-PCR) PMID:19733224
- Alcam: (TS28, RT-PCR) PMID:24562769
- Aldh18a1: (TS22, RNA in situ) PMID:14681479
- Aldh1a1: (TS22, RNA in situ) PMID:11744377; (TS22, RNA in situ) PMID:14681479; 6 more
- Aldh1a2: (TS22, immunohistochemistry) PMID:10570467; (TS22, RNA in situ) PMID:29093497; 8 more
- Aldh1a3: (TS28, RNA in situ); (TS28, RT-PCR) PMID:11044606; 4 more
- Aldh1a7: (TS26, RT-PCR) PMID:17425782
- Aldh1l1: (TS23, RNA in situ); (TS28, RNA in situ); 2 more
- Aldh2: (TS22, RNA in situ) PMID:14681479
- Aldh4a1: (TS22, RNA in situ) PMID:14681479; (TS28, RNA in situ); 1 more
- Aldh6a1: (TS22, RNA in situ) PMID:14681479
- Aldh7a1: (TS22, RNA in situ) PMID:14681479; (TS26, RNA in situ); 1 more
- Aldh9a1: (TS28, RNA in situ); (TS26, RNA in situ)
- Aldoa (aldolase A, fructose-bisphosphate): (TS22, RNA in situ) PMID:14681479; (TS22, RNA in situ) PMID:17626619; 3 more
- Aldob: (TS22, RNA in situ) PMID:14681479; (TS22, RNA in situ) PMID:17626619; 3 more
- Aldoc (aldolase C, fructose-bisphosphate): (TS22, RNA in situ) PMID:17626619; (TS28, knock-in reporter) PMID:24194600
- Alg10: (TS22, RNA in situ) PMID:14681479; (TS28, knock-in reporter) PMID:24194600
- Alg11 (ALG11 alpha-1,2-mannosyltransferase): (TS28, knock-in reporter) PMID:24194600
- Alg14: (TS28, knock-in reporter) PMID:24194600
- Alg2: (TS28, knock-in reporter) PMID:24194600
- Alg3: (TS22, RNA in situ) PMID:14681479
- Alg6: (TS25, RT-PCR) PMID:21518438
- Alg8: (TS22, RNA in situ) PMID:14681479
- Alk: (TS24, immunohistochemistry) PMID:16458083
- Alkbh1: (TS28, RT-PCR) PMID:21072209
- Alms1: (TS28, knock-in reporter) PMID:24194600
- Alpl: (TS28, RT-PCR) PMID:8817450; (TS22, RT-PCR) PMID:2133555
- Als2: (TS28, western) PMID:15686953; (TS28, western) PMID:18558633
- Alx1: (TS23, RNA in situ)
- Alyref: (TS28, northern) PMID:9119228
- Amacr: (TS23, RNA in situ) PMID:21267068
- Ambp: (TS23, RNA in situ)
- Amd1: (TS23, RNA in situ) PMID:21267068; (TS22, RNA in situ) PMID:14681479
- Amd2: (TS22, RNA in situ) PMID:14681479; (TS23, RNA in situ) PMID:21267068
- Amh: (TS19, RT-PCR) PMID:15342483; (TS28, RNase protection) PMID:8541848
- Amhr2 (anti-Mullerian hormone type 2 receptor): (TS28, RT-PCR) PMID:31202927; (TS19, RT-PCR) PMID:15342483
- Amigo1: (TS28, RT-PCR) PMID:12629050
- Amigo2: (TS28, RT-PCR) PMID:12629050
- Amigo3: (TS28, RT-PCR) PMID:12629050; (TS28, knock-in reporter) PMID:24194600
- Ampd1: (TS26, western) PMID:27775065; (TS26, RT-PCR) PMID:27775065
- Ampd2 (adenosine monophosphate deaminase 2): (TS28, knock-in reporter) PMID:24194600
- Amph: (TS28, RNA in situ); (TS26, RNA in situ)
- Anapc13: (TS28, knock-in reporter) PMID:24194600
- Anapc15: (TS28, knock-in reporter) PMID:24194600
- Anapc7: (TS28, western) PMID:34942119; (TS27, western) PMID:34942119; 1 more
- Ang: (TS28, knock-in reporter) PMID:24194600
- Angpt1: (TS21, western) PMID:11507774; (TS26, northern) PMID:10446940; 15 more
- Angpt2: (TS24, northern) PMID:10446940; (TS20, northern) PMID:11507774; 17 more
- Angptl1 (angiopoietin-like 1): (TS28, RT-PCR) PMID:17676644
- Angptl3: (TS28, northern) PMID:10644446
- Angptl4: (TS28, RT-PCR) PMID:15112104; (TS28, knock-in reporter) PMID:24194600; 2 more
- Ank3: (TS28, RT-PCR) PMID:36627242
- Ankfy1: (TS28, western) PMID:10092534; (TS28, western) PMID:28588446; 4 more
- Ankib1: (TS28, knock-in reporter) PMID:24194600
- Ankk1: (TS28, RT-PCR) PMID:19853839
- Ankmy2: (TS28, western) PMID:25077969
- Ankrd1: (TS28, knock-in reporter) PMID:24194600
- Ankrd10: (TS28, RT-PCR) PMID:16565260; (TS27, RT-PCR) PMID:16565260; 1 more
- Ankrd17: (TS21, RT-PCR) PMID:17431699; (TS28, RT-PCR) PMID:17431699; 1 more
- Ankrd26: (TS28, northern) PMID:18162531
- Ankrd27: (TS28, RT-PCR) PMID:16525121
- Ankrd37: (TS28, RT-PCR) PMID:31202927
- Ankrd54: (TS28, northern) PMID:19064729
- Ankrd6: (TS23, RNA in situ) PMID:12203740; (TS23, RNA in situ) PMID:21267068
- Anks1 (ankyrin repeat and SAM domain containing 1): (TS28, knock-in reporter) PMID:24194600
- Anks4b: (TS28, RT-PCR) PMID:15461667; (TS25, immunohistochemistry) PMID:15461667; 2 more
- Ano1: (TS20, RNA in situ); (TS23, RNA in situ); 2 more
- Ano6: (TS28, RT-PCR) PMID:22936354; (TS22, RNA in situ) PMID:18729231
- Anp32a: (TS22, RNA in situ) PMID:14681479
- Anp32b: (TS26, RNA in situ)
- Anpep: (TS22, RNA in situ) PMID:14681479; (TS28, immunohistochemistry) PMID:17360568; 3 more
- Antkmt: (TS28, knock-in reporter) PMID:24194600
- Antxr1: (TS28, RT-PCR) PMID:32244499; (TS27, RT-PCR) PMID:32244499
- Anxa11: (TS26, RNA in situ); (TS28, RNA in situ); 2 more
- Anxa13: (TS26, RNA in situ)
- Anxa5: (TS28, RT-PCR)
- Aopep: (TS28, knock-in reporter) PMID:17803194; (TS28, knock-in reporter) PMID:24194600; 1 more
- Ap1ar: (TS28, knock-in reporter) PMID:24194600
- Ap1g1: (TS28, knock-in reporter) PMID:24194600
- Ap1m2: (TS26, RNA in situ); (TS28, RNA in situ)
- Ap2b1: (TS22, RNA in situ) PMID:14681479; (TS28, RT-PCR) PMID:12383505
- Ap2m1 (adaptor-related protein complex 2, mu 1 subunit): (TS22, RNA in situ) PMID:14681479
- Ap3s2: (TS28, knock-in reporter) PMID:24194600
- Ap4e1 (adaptor-related protein complex AP-4, epsilon 1): (TS28, knock-in reporter) PMID:24194600
- Apbb1: (TS28, northern) PMID:8894693
- Apbb1ip: (TS28, northern) PMID:9407065
- Apbb2: (TS28, knock-in reporter) PMID:24194600
- Apc: (TS23, RNA in situ) PMID:21267068; (TS28, RT-PCR)
- Apcdd1: (TS26, RNA in situ) PMID:41293966
- Apela (apelin receptor early endogenous ligand): (TS28, RT-PCR) PMID:20153842
- Apex1: (TS23, RNA in situ) PMID:21267068
- Aph1a: (TS28, knock-in reporter) PMID:24194600
- Aph1c: (TS28, knock-in reporter) PMID:24194600
- Apln: (TS28, knock-in reporter) PMID:24194600; (TS23, RNA in situ) PMID:21267068
- Aplnr: (TS28, knock-in reporter) PMID:24194600
- Aplp1: (TS28, northern) PMID:7539437
- Apoa1: (TS28, RT-PCR) PMID:15265030
- Apob: (TS28, RT-PCR) PMID:15265030; (TS28, RNase protection) PMID:10553000
- Apobec3: (TS22, RNA in situ) PMID:14681479
- Apoe: (TS28, RT-PCR); (TS28, RT-PCR) PMID:15265030
- Apom: (TS28, RT-PCR) PMID:15102887; (TS28, RNA in situ); 3 more
- App: (TS28, RNA in situ) PMID:11032903; (TS25, RNA in situ) PMID:11032903; 5 more
- Aprt (adenine phosphoribosyl transferase): (TS22, RNA in situ) PMID:14681479
- Aptx: (TS28, knock-in reporter) PMID:24194600
- Aqp1: (TS20, RT-PCR) PMID:38692273; (TS21, RT-PCR) PMID:19367412; 24 more
- Aqp11: (TS24, RT-PCR) PMID:19367412; (TS26, RT-PCR) PMID:19367412; 10 more
- Aqp2: (TS22, immunohistochemistry) PMID:39137214; (TS27, western) PMID:19367412; 25 more
- Aqp3: (TS28, RT-PCR) PMID:11066060; (TS28, RT-PCR) PMID:10788316; 19 more
- Aqp4: (TS28, RNA in situ); (TS23, RT-PCR) PMID:19367412; 11 more
- Aqp6: (TS28, RT-PCR) PMID:19367412; (TS28, RT-PCR) PMID:11066060; 2 more
- Aqp7: (TS22, RT-PCR) PMID:19367412; (TS25, RT-PCR) PMID:19367412; 6 more
- Aqp8: (TS28, RT-PCR) PMID:19367412
- Ar: (TS23, RNA in situ) PMID:9533962
- Araf: (TS28, northern) PMID:10704835; (TS28, northern) PMID:1690378; 1 more
- Arap1: (TS28, knock-in reporter) PMID:24194600
- Arc: (TS28, RNA in situ); (TS26, RNA in situ)
- Areg (amphiregulin): (TS26, RT-PCR) PMID:20843830
- Arf1: (TS28, knock-in reporter) PMID:24194600
- Arf2: (TS28, knock-in reporter) PMID:24194600
- Arf3: (TS22, RNA in situ) PMID:14681479
- Arf6: (TS28, western) PMID:21069828
- Arfrp1: (TS28, western) PMID:11839814
- Arg1: (TS23, RNA in situ) PMID:12049781; (TS21, RNA in situ) PMID:12049781; 2 more
- Arg2: (TS20, RNA in situ) PMID:16545622; (TS22, RNA in situ) PMID:14681479
- Arhgap11a: (TS22, RNA in situ) PMID:14681479; (TS23, RNA in situ) PMID:21267068
- Arhgap20: (TS27, RT-PCR) PMID:17567914
- Arhgap24: (TS28, RNA in situ); (TS26, RNA in situ)
- Arhgap32: (TS28, northern) PMID:12819203; (TS28, western) PMID:17663722
- Arhgap39: (TS28, western) PMID:28368047; (TS23, RNA in situ) PMID:21267068
- Arhgap5: (TS22, RNA in situ) PMID:14681479; (TS22, RNA in situ) PMID:17953485; 1 more
- Arhgdib (Rho, GDP dissociation inhibitor beta): (TS28, northern) PMID:7512369
- Arhgdig: (TS28, northern) PMID:8939998
- Arhgef1: (TS28, western) PMID:27489999
- Arhgef10: (TS28, knock-in reporter) PMID:24194600
- Arhgef11: (TS28, knock-in reporter) PMID:24194600
- Arhgef12: (TS28, knock-in reporter) PMID:24194600
- Arhgef15: (TS28, knock-in reporter) PMID:24194600
- Arhgef18 (Rho/Rac guanine nucleotide exchange factor 18): (TS23, RNA in situ) PMID:21267068
- Arhgef25: (TS23, RNA in situ) PMID:21267068
- Arhgef28: (TS28, knock-in reporter) PMID:24194600
- Arhgef7: (TS28, RT-PCR) PMID:16565260; (TS27, RT-PCR) PMID:16565260; 1 more
- Arid1a: (TS25, RT-PCR) PMID:32504627; (TS24, RT-PCR) PMID:32504627; 8 more
- Arid1b: (TS22, RNA in situ) PMID:14681479; (TS20, RT-PCR) PMID:32504627; 7 more
- Arid2: (TS20, RT-PCR) PMID:32504627; (TS22, RT-PCR) PMID:32504627; 6 more
- Arid3a: (TS28, knock-in reporter) PMID:24194600; (TS20, RNA in situ)
- Arih2: (TS28, knock-in reporter) PMID:24194600
- Arl1: (TS20, RNA in situ)
- Arl10: (TS28, knock-in reporter) PMID:24194600
- Arl13b: (TS28, immunohistochemistry) PMID:41091799
- Arl15: (TS28, western) PMID:37773757; (TS28, knock-in reporter) PMID:24194600
- Arl2bp: (TS20, RNA in situ)
- Arl4a: (TS28, northern) PMID:10980193
- Arl4d: (TS28, northern) PMID:12414990
- Arl5a (ADP-ribosylation factor-like 5A): (TS26, RNA in situ)
- Arl6: (TS28, RT-PCR) PMID:20333246
- Arl6ip1: (TS28, knock-in reporter) PMID:24194600
- Arl8b: (TS23, RNA in situ) PMID:21267068
- Armcx2: (TS28, RT-PCR) PMID:15759267
- Arnt: (TS27, northern) PMID:11914036; (TS27, RNA in situ) PMID:12502753; 10 more
- Arnt2: (TS25, RNA in situ) PMID:12502753; (TS28, northern) PMID:8657146; 4 more
- Arpc1b (actin related protein 2/3 complex, subunit 1B): (TS21, RNA in situ)
- Arpc5l (actin related protein 2/3 complex, subunit 5-like): (TS28, knock-in reporter) PMID:24194600
- Arrb1: (TS28, knock-in reporter) PMID:24194600
- Arrb2: (TS28, knock-in reporter) PMID:24194600
- Arrdc1: (TS28, knock-in reporter) PMID:24194600
- Arrdc2: (TS28, knock-in reporter) PMID:24194600
- Arsk: (TS28, knock-in reporter) PMID:24194600
- Art1 (ADP-ribosyltransferase 1): (TS22, RNA in situ) PMID:14681479
- Arvcf: (TS28, western) PMID:18600340; (TS28, RT-PCR) PMID:14614146
- Asah1: (TS22, RNA in situ) PMID:14681479
- Asah2: (TS28, northern) PMID:14557071
- Asap1: (TS28, northern) PMID:9819391; (TS28, western) PMID:9819391
- Asb15 (ankyrin repeat and SOCS box-containing 15): (TS28, knock-in reporter) PMID:24194600
- Asb2: (TS28, RT-PCR) PMID:34845242
- Asb4: (TS23, RNA in situ) PMID:28705898; (TS23, RNA in situ) PMID:21267068; 2 more
- Asb8: (TS28, knock-in reporter) PMID:24194600
- Ascc2: (TS28, knock-in reporter) PMID:24194600
- Ascl2: (TS22, RNA in situ) PMID:14681479
- Asf1a: (TS28, RT-PCR) PMID:21987787; (TS28, knock-in reporter) PMID:24194600
- Asgr1: (TS28, RT-PCR) PMID:15939374
- Ash2l: (TS28, knock-in reporter) PMID:24194600
- Asl: (TS22, RNA in situ) PMID:14681479
- Aspa: (TS23, RNA in situ) PMID:21267068; (TS22, RNA in situ) PMID:14681479
- Aspn (asporin): (TS28, northern) PMID:11152695; (TS20, RNA in situ)
- Ass1: (TS22, RNA in situ) PMID:14681479; (TS28, RNA in situ); 2 more
- Astn2: (TS28, western) PMID:20573900
- Asxl1: (TS26, RT-PCR) PMID:26385183; (TS26, western) PMID:26385183; 1 more
- Asxl2: (TS28, northern) PMID:16412590
- Atad2: (TS28, RT-PCR) PMID:20581866
- Atad3a: (TS28, western) PMID:24239551; (TS28, northern) PMID:24239551
- Atad5: (TS23, RNA in situ) PMID:21267068
- Atat1: (TS26, RT-PCR) PMID:40247090; (TS28, RT-PCR) PMID:23275437; 1 more
- Atf1: (TS26, western) PMID:12015964
- Atf2: (TS28, knock-in reporter) PMID:24194600
- Atf3 (activating transcription factor 3): (TS28, RT-PCR); (TS28, knock-in reporter) PMID:24194600
- Atf5: (TS28, northern) PMID:12213205
- Atf6b: (TS23, RNA in situ) PMID:21267068; (TS28, knock-in reporter) PMID:24194600; 1 more
- Atf7: (TS28, knock-in reporter) PMID:24194600
- Atf7ip: (TS22, RNA in situ) PMID:10777215
- Atf7ip2: (TS22, RT-PCR) PMID:16850184; (TS21, RNA in situ); 1 more
- Atg13: (TS28, knock-in reporter) PMID:24194600
- Atg3 (autophagy related 3): (TS28, knock-in reporter) PMID:24194600
- Atg4b: (TS28, knock-in reporter) PMID:24194600
- Atic: (TS22, RNA in situ) PMID:14681479
- Atm: (TS28, western) PMID:8969240; (TS22, RNA in situ) PMID:14681479; 1 more
- Atmin: (TS22, northern) PMID:22167198; (TS28, RT-PCR) PMID:24852369
- Atn1: (TS28, northern) PMID:9070948; (TS28, knock-in reporter) PMID:24194600
- Atoh7: (TS28, RT-PCR) PMID:21441919
- Atoh8: (TS22, northern) PMID:16937370; (TS22, immunohistochemistry) PMID:16937370; 6 more
- Atp11a: (TS28, RNA in situ) PMID:11015572
- Atp12a: (TS28, knock-in reporter) PMID:24194600
- Atp13a2: (TS28, knock-in reporter) PMID:24194600
- Atp1a1: (TS26, RT-PCR) PMID:20843830; (TS26, northern) PMID:9284273; 6 more
- Atp1a2: (TS22, RNA in situ) PMID:14681479

Identifier: EMAPA:17373
Parent terms: is a organ; part of urinary system
Child terms with annotated genes: metanephric mesenchyme (1186); primitive collecting duct (1344); renal pelvis (372); renal cortex (2616); nephrogenic interstitium (152); early nephron (1143); renal calyx (293); renal capsule (71); renal medulla (803); cap mesenchyme (1049); pretubular aggregate (84); renal vesicle (193); comma-shaped body (168); ureteric trunk (1131); nephrogenic zone (1502); s-shaped body (370); capillary loop renal corpuscle (172); renal tubule (779); developing vasculature of metanephros (23); collecting duct (1425); stage IV immature nephron (847); mature nephron (862); renal interstitium (1299); renal capillary (44); renal small blood vessel (97); metanephros epithelium (205); metanephros glomerular epithelium (2); nephron (1231); renal corpuscle (32); metanephros parietal epithelium (45); metanephros visceral epithelium (140); mesenchyme of metanephros (269); renal lymphatic (6)
